Gene set: Creatine Kinase
Species: Homo sapiens
Database: Enrichr library PhenGenI Association 2021
Set type: genes mapped to variants associated with a trait
Resource: https://www.ncbi.nlm.nih.gov/gap/phegeni

Genes (61):
ADAMTS6, ADAMTS9-AS2, AHCYP5, ANAPC4, ARHGAP30, BPGM, BPIFB2, BPIFB6, CARHSP1, CBLN4, CCDC190, CD163, CKM, CPN1, CPNE8, EPCIP, ERLIN1, EXOC7P1, FARS2, GABBR2, GAPDHP31, HDGFL1, HNRNPA1P47, HSPE1P20, JAZF1,
KITLG, LILRA6, LILRB5, LINC00520, LINC02393, LOC401478, LOC728158, MAGI1, MAPRE1P1, MIR6854, MRPS6P4, MTND5P13, OLIG2, PCDH15, PELI2, PRDM1, RAP1GAP2, RELN, RGS4, RPL12P4, RPL19P16, RPL34-DT, RPL35P3, RPL6P18, RPS3AP9,
RPS6KA2, SLAIN2, SLC34A2, SLC39A11, SLC4A1APP2, ST6GALNAC3, TEC, TECRL, TENM3, TUBB3P2, WDR11
